Gene list: ETV3 human tf ARCHS4 coexpression
Species: Homo sapiens
Database: Enrichr library ARCHS4 TFs Coexp
Set type: genes whose expression correlates most with the named gene across public RNA-seq samples
Resource: http://amp.pharm.mssm.edu/archs4

Genes (299):
AADACL2, ABTB2, AC013444.1, ACOD1, ACSL1, ADGRE2, ADORA2A, ADPRH, AHR, AMPD3, AOAH, ARHGAP31, ARHGEF11, ARL5B, ATF3, ATF4P1, ATF4P2, ATP13A3, ATXN1L, ATXN7L3B, B4GALT5, BACH1, BCL2A1, BCL3, BHLHE40,
C17orf107, C3AR1, C5AR1, CCL3L3, CCR1, CCR5, CCRL2, CD274, CD300E, CD300LB, CD4, CD40, CD68, CD80, CD83, CD86, CDKN1A, CEBPB, CFLAR, CH507-9B2.1, CHSY1, CLEC4F, CMTM6, COXFA4L3, CPEB2,
CPVL, CREG1, CRLF2, CRTC2, CSGALNACT2, CSRNP1, CTC-428G20.1, CTC-470C15.1, CTSS, CTSZ, CXCL16, CXCL2, CXCL3, CXCL8, CYBB, DDX28, DENND5A, DNAJC5, DOCK10, DRAM1, DSE, DUSP2, DUSP5, EHD1, ELL,
EMILIN2, EMP1, EPOP, ETF1, ETS2, ETV3L, FAM32A, FAM91A1, FCAMR, FCAR, FCGR2C, FFAR3, FLVCR2, FNIP2, FOLR2, FOSB, GADD45B, GBP1, GBP2, GCH1, GNA13, GNGT2, GPCPD1, GPNMB, GPR132,
GPR137B, GPR183, GPR84, GRAMD1A, GUCD1, HBEGF, HCAR2, HECA, HIPK1, HK2, HLA-DPA1, HLX, HMGB1P21, HMGB1P44, ICAM1, IER3, IER5, IFIH1, IL10, IL10RA, IL15RA, IL1A, IL1B, IL1RN, IL27,
IL36R, IL6, INSIG1, IQGAP1, IRAK2, ITGAX, ITPRIP, JOSD1, KDM2A, KDM6B, KDM7A, KLF4, KMO, L3MBTL4, LACTB, LATS2, LCP2, LHFPL2, LILRB1, LILRB2, LILRB4, LIPN, LRRC37A15P, LYN, MAFB,
MAFG, MAN2B1, MAP3K2, MAP3K8, MAPKAPK2, MCL1, MED13L, METRNL, MGAT1, MMP19, MPEG1, MS4A7, MSC, MTF1, MYO9B, N4BP1, NAMPTP1, NFE2L2, NFKB1, NFKB2, NFKBIA, NFKBID, NFKBIE, NFKBIZ, NINJ1,
NIPAL4, NLRP3, NOD2, NR4A2, NR4A3, NUFIP2, OASL, OLR1, OSM, OTUD1, PDCD5P2, PDE4B, PDGFB, PELI1, PFKFB3, PIK3AP1, PIK3R5, PILRA, PIM3, PLA2G7, PLAUR, PLEK, PLEKHO2, PLK3, PLPBP,
PNP, PPIF, PPP1R15B, PPP4R3A, PPTC7, PRDM1, PSAP, PTGS2, PTPN1, PTPRE, PURB, RAB20, RAB7B, RAPGEF1, RASSF5, RCOR1, RELB, RELT, RGCC, RGS1, RIPK1, RIPK2, RNF144B, RNF19B, RP11-12A2.1,
RP11-449H3.1, RP11-470B22.1, RP11-534L6.3, RP11-587D21.1, RP3-354N19.3, RPL15P21, RPL19P1, RPSAP14, RUNX3, SAMSN1, SAP18P2, SAT1, SBNO2, SDC1, SERPINB2, SGK1, SH2B3, SH3BP2, SIGLEC1, SLAMF7, SLC15A3, SLC2A6, SLC30A1, SLC31A2, SLC43A2,
SMAD7, SMCR8, SNAI1, SNX9, SOCS3, SOD2, SP1, SPHK1, SPSB1, SRC, STX11, SUPT6H, SUSD6, TAMALIN, TBC1D10A, TDRD7, TFEC, THBD, TICAM1, TIPARP, TLR2, TLR4, TNF, TNFAIP2, TNFAIP3,
TNFAIP6, TNFAIP8, TNFRSF1B, TNFSF9, TNIP1, TNIP2, TNIP3, TP53BP2, TPT1P3, TRAF1, TREM1, TRGV10, TRIB1, TRIM25, TRIP10, TSEN54, USP12, VDR, ZC3H12A, ZFP36, ZFYVE26, ZNF267, ZNFX1, ZNRF2
